Organism: Macaca mulatta
Source: Gene Ontology annotations
Aspect: biological process
Evidence codes: IEA electronic annotation

Genes annotated directly (1):
- ADRB1 (adrenoceptor beta 1): involved in, IEA

GO term: positive regulation of heart rate by epinephrine-norepinephrine
The process in which the presence of epinephrine or norepinephrine in the bloodstream activates, maintains or increases the rate of heart contraction.
Identifier: GO:0001996
Synonyms: positive regulation of cardiac contraction rate by epinephrine-norepinephrine; positive regulation of heart contraction rate by adrenaline-noradrenaline; up regulation of heart contraction rate by epinephrine-norepinephrine; up-regulation of heart contraction rate by epinephrine-norepinephrine; upregulation of heart contraction rate by epinephrine-norepinephrine
Parent terms: is a positive regulation of heart rate; part of positive regulation of blood pressure by epinephrine-norepinephrine
